Gene set: PMC8567280-EMBR-22-e53014-s008.xlsx-PC3 TIP5 Bound promoter-BAZ2A-regulated Genes With BAZ2A-bound Promoter BAZ2A
Species: Homo sapiens
Database: Enrichr library Rummagene transcription factors
Study: PMC8567280
Set type: gene sets mined from supplementary tables of open-access papers
Resource: https://rummagene.com/

Genes (50):
- ADAMTS14 (ADAM metallopeptidase with thrombospondin type 1 motif 14)
- ADCY1 (adenylate cyclase 1)
- AOX1 (aldehyde oxidase 1)
- ATG4D (autophagy related 4D cysteine peptidase)
- B4GALNT4 (beta-1,4-N-acetyl-galactosaminyltransferase 4)
- CCDC126 (coiled-coil domain containing 126)
- CIZ1 (CDKN1A interacting zinc finger protein 1)
- CLDN10 (claudin 10)
- CLN3 (CLN3 lysosomal/endosomal transmembrane protein, battenin)
- CPE (carboxypeptidase E)
- DDB1 (damage specific DNA binding protein 1)
- DGKZ (diacylglycerol kinase zeta)
- DMPK (DM1 protein kinase)
- DNHD1 (dynein heavy chain domain 1)
- DYSF (dysferlin)
- GEMIN6 (gem nuclear organelle associated protein 6)
- GLDN (gliomedin)
- GNA15 (G protein subunit alpha 15)
- GOLM2 (golgi membrane protein 2)
- GPER1 (G protein-coupled estrogen receptor 1)
- KRT81 (keratin 81)
- LAYN (layilin)
- LGALS9 (galectin 9)
- LGALS9B (galectin 9B)
- LGALS9C (galectin 9C)
- LTBR (lymphotoxin beta receptor)
- MAN2B2 (mannosidase alpha class 2B member 2)
- MSX1 (msh homeobox 1)
- MTMR7 (myotubularin related protein 7)
- MYOD1 (myogenic differentiation 1)
- NUDT2 (nudix hydrolase 2)
- PCDHGC5 (protocadherin gamma subfamily C, 5)
- PDZD4 (PDZ domain containing 4)
- PHEX (phosphate regulating endopeptidase X-linked)
- PHYHIP (phytanoyl-CoA 2-hydroxylase interacting protein)
- PIGX (phosphatidylinositol glycan anchor biosynthesis class X)
- PROM1 (prominin 1)
- RAB17 (RAB17, member RAS oncogene family)
- RTN4R (reticulon 4 receptor)
- SEMA4D (semaphorin 4D)
- SH3GL2 (SH3 domain containing GRB2 like 2, endophilin A1)
- SHKBP1 (SH3KBP1 binding protein 1)
- SLC22A3 (solute carrier family 22 member 3)
- SLC6A8 (solute carrier family 6 member 8)
- SMIM17 (small integral membrane protein 17)
- SNN (stannin)
- THTPA (thiamine triphosphatase)
- VBP1 (VHL binding protein 1)
- WTIP (WT1 interacting protein)
- ZNF420 (zinc finger protein 420)
